# constitutive secretory pathway

Organism: Mus musculus
Source: Gene Ontology annotations
Aspect: biological process
Evidence codes: IBA biological aspect of ancestor; IEA electronic annotation; ISO sequence orthology; ISS sequence or structural similarity

A process of exocytosis found in all eukaryotic cells, in which transport vesicles destined for the plasma membrane leave the trans-Golgi network in a steady stream. Upon exocytosis, the membrane proteins and lipids in these vesicles provide new components for the plasma membrane, and the soluble proteins inside the vesicles are released into the extracellular space.

Genes annotated directly (4):
- Trappc11 (trafficking protein particle complex 11): involved in, IEA; ISO
- Rab11b (RAB11B, member RAS oncogene family): involved in, ISS; IBA; ISO; IEA
- Tmem167b (transmembrane protein 167B): involved in, ISO
- Tmem167 (transmembrane protein 167): involved in, ISO

Identifier: GO:0045054
Synonyms: constitutive exocytosis
Parent terms: is a exocytosis
